# cellular response to interleukin-17

Organism: Homo sapiens
Source: Gene Ontology annotations
Aspect: biological process
Evidence codes: IEA electronic annotation

Any process that results in a change in state or activity of a cell (in terms of movement, secretion, enzyme production, gene expression, etc.) as a result of an interleukin-17 stimulus.

Genes annotated directly: involved in, IEA (7):
CXCL10 IL1B NFKB1 NFKBIZ SOCS3 SRSF1 TRAF3IP2

Further genes annotated to more specific terms (16):
- TRAF6 (TNF receptor associated factor 6)
- IL17REL (interleukin 17 receptor E like)
- IL17RB (interleukin 17 receptor B)
- USP25 (ubiquitin specific peptidase 25)
- IL17RC (interleukin 17 receptor C)
- IL17F (interleukin 17F)
- IL17B (interleukin 17B)
- IL25 (interleukin 25)
- NOTCH1 (notch receptor 1)
- IL17RA (interleukin 17 receptor A)
- IL17A (interleukin 17A)
- TRAF2 (TNF receptor associated factor 2)
- IKBKE (inhibitor of nuclear factor kappa B kinase subunit epsilon)
- IL17RD (interleukin 17 receptor D)
- TRAF5 (TNF receptor associated factor 5)
- IL17RE (interleukin 17 receptor E)

Identifier: GO:0097398
Synonyms: cellular response to IL-17
Parent terms: is a cellular response to cytokine stimulus; is a response to interleukin-17
Child terms with annotated genes: interleukin-17-mediated signaling pathway (18)
